Organism: Rattus norvegicus
Source: miEAA, miRWalk GO mature

microRNAs (1):
rno-miR-122-5p

microRNA set: GO0006000 fructose metabolic process
